Organism: Homo sapiens
Source: MSigDB 2026.2.Hs, GO biological process

Members (19):
- ADORA1 (adenosine A1 receptor)
- ANO1 (anoctamin 1)
- ANO3 (anoctamin 3)
- CARTPT (CART prepropeptide)
- CXCL12 (C-X-C motif chemokine ligand 12)
- EPHB1 (EPH receptor B1)
- GRIK2 (glutamate ionotropic receptor kainate type subunit 2)
- HTR2A (5-hydroxytryptamine receptor 2A)
- MMP24 (matrix metallopeptidase 24)
- NTRK1 (neurotrophic receptor tyrosine kinase 1)
- NTSR1 (neurotensin receptor 1)
- PRDM12 (PR/SET domain 12)
- SCN10A (sodium voltage-gated channel alpha subunit 10)
- SCN11A (sodium voltage-gated channel alpha subunit 11)
- SCN9A (sodium voltage-gated channel alpha subunit 9)
- SCRN3 (secernin 3)
- TAC1 (tachykinin precursor 1)
- TAC4 (tachykinin precursor 4)
- TRPV1 (transient receptor potential cation channel subfamily V member 1)

Gene set: GOBP_DETECTION_OF_TEMPERATURE_STIMULUS
detection of temperature stimulus
Exact source: GO:0016048
